# Carpenter syndrome

Organism: Homo sapiens
Source: Enrichr library Rare Diseases GeneRIF ARCHS4 Predictions
Set type: genes associated with a disease
Resource: https://www.ncbi.nlm.nih.gov/gene/about-generif

Genes (200):
FKBP9, ACTN4, COL1A1, LASP1, CALR, COL12A1, APP, NDST1, RAI14, NOMO2, IGFBP4, PLXNA1, DAPK3, GPR176, HDLBP, SCAF1, SCARB2, ADAM9, DVL3, CREB3L1, CDC42BPB, CCN2, SH3PXD2B, SLC39A7, COL4A2,
MMP2, VAT1, LAMB2, CRIM1, CTNND1, GBF1, CALU, HEG1, VEGFC, SCARF2, CHPF2, SEPTIN11, CTNNA1, FKBP10, MARVELD1, SDF4, POFUT2, PLXNB2, RCN3, LTBP1, MFGE8, DDR2, LOXL1, CD151, ALDH1L2,
EXT1, CANX, FAM168B, MAP4, PTMS, EFEMP2, CTIF, RAB11FIP5, SHC1, ABL1, PRRC2A, MXRA8, CCDC80, GREM1, COL1A2, ATP2B4, B4GALT2, TPM4, MMP14, MXRA7, PDGFRB, FERMT2, GPR107, WNT5B, ADAMTS12,
SNX33, FZD2, PDIA4, AP3D1, EIF4G1, EHD2, TRIO, FBLN2, CLMP, KDELR2, LTBP2, KIRREL1, CDH11, PRRX1, ADAMTS7, SH3PXD2A, SYDE1, GALNT2, ANKRD52, SLC12A4, SELENON, FSTL1, LRRC59, OSMR, NID1,
COL6A2, CD248, RAD23B, EXT2, ARHGEF17, MYL9, ATN1, NFE2L1, PCOLCE, PTK7, SEC61A1, ACTN1, TRAM2, CNOT12, COL6A1, SURF4, ITGB1, COPG1, FSCN1, COL16A1, EMILIN1, ITGB5, CAVIN1, SPARC, ITGA11,
FN1, GPC1, TEAD1, ATRN, MRC2, CD276, MGAT4B, CCND1, LOXL2, DAG1, FLNA, FRMD6, NFATC4, PLOD1, CLIC4, NID2, PTPRK, SERPINH1, CHPF, DKK3, SREBF2, MYO1C, STC2, COL5A2, UBA1,
NLGN2, P3H3, LRP1, RCN1, VASN, SLC4A2, ARHGAP35, FBN1, PVR, BCAR1, CKAP4, NIBAN2, TIMP2, NOMO1, LAMC1, GAS6, LLGL1, PXDN, SH3BP4, TTYH3, PARVA, PCDHGB5, NTN4, LAMB1, TMEM184B,
TAGLN, SSC5D, LOX, GNG12, COL5A1, GNB1, TAOK2, PLOD3, ADGRA2, CALD1, GTF3C1, NACC1, EVC, MRGPRF, COL6A3, AFAP1, DYNC1H1, HYOU1, BMP1, KDELR1, RRBP1, ZC3H7B, GANAB, ADAMTS2, MYOF
